Organism: Homo sapiens
Source: Harmonizome dataset COMPARTMENTS Text-mining Protein Localization Evidence Scores
Set type: cellular component
Association: protein-cellular component associations from automated text-mining of biomedical literature
Measurement: association by text-mining

Genes (87):
PEX14 SLC25A17 PEX1 PEX13 CAT PEX6 PEX5 PEX19 PEX16 PEX12 PEX10 TYSND1 PEX3 PEX2 PEX7 PEX26 GNPAT LONP2 UBE2H ABCD3 ABCD1 UBE2D2 BAAT ACOX1 PEX5L
ZFAND6 HAO1 HAO2 AGXT PXMP4 MRPL2 PER3 DDO ACAA1 MOCS2 FRRS1L SCP2 A4GALT PAOX DAO CCDC62 NADK ABCD2 ACAA2 ABCD4 SLC38A4 PRDX5 PGD ALLC HSD17B4
RIDA ECHS1 PGAM5 PEX11B TMEM245 AGPS ACOX2 KCNIP4 SRP54 DECR1 ACOX3 SLC6A1 MDH2 MDH1 ULK1 DHFR UBE2S PC HSPA8 HADHB MVK GDA KLK15 EHHADH GCNT2
G6PD GPX2 CUL4A TALDO1 USP9X LDHAL6A ADH5 GSTA3 GSTA4 GSTA2 GSTA1 HSPA4

Gene set: peroxisomal matrix
The volume contained within the membranes of a peroxisome; in many cells the matrix contains a crystalloid core largely composed of urate oxidase. (Gene Ontology, GO_0005782)
